metal resistance: normal (lithium)
Candida albicans SC5314, Candida Genome Database phenotype annotations

Parent terms: is a metal resistance: normal

Genes whose perturbation gives this phenotype (1):
- CNH1 (Cnh1p): null, homozygous diploid, classical genetics PMID:10832630; null, heterozygous diploid, classical genetics PMID:10832630
